Transcription factor: Sox5 (SRY (sex determining region Y)-box 5)
Species: Mus musculus
Database: TransmiR v3, ChIP-seq

Level 1: binding at a predicted promoter (1):
mmu-mir-6236
